Set: MP_ABNORMAL_SUSCEPTIBILITY_TO_INDUCED_ANEURYSM_FORMATION
Species: Mus musculus
Database: MSigDB 2026.2.Mm, Mammalian Phenotype Ontology
Description: any anomaly in the frequency, rate or severity of aneurysm formation following experimental induction of heart or vessel wall weakening by chemical and/or physical means
Exact source: MP:0031272

Members (7):
Arhgap18, Hspb6, Klf15, Micu2, Mmp9, Nos3, Pias3
